Organism: Homo sapiens
Source: Enrichr library Chromosome Location hg19
Set type: genes lying in a chromosome band
Resource: http://hgdownload.cse.ucsc.edu/downloads.html

Genes (1416):
AARS2, ABCC10, ABCF1, ABHD16A, ABRACL, ABT1, ACAT2, ACOT13, ADAT2, ADCY10P1, ADGB, ADGRB3, ADGRF1, ADGRF2P, ADGRF4, ADGRF5, ADGRG6, ADTRP, AFDN, AFDN-DT, AFG1L, AGER, AGPAT1, AGPAT4, AGPAT4-IT1,
AHI1, AHI1-DT, AIF1, AIG1, AIRN, AK9, AKAP12, AKAP7, AKIRIN2, ALDH5A1, ALDH8A1, AMD1, ANKRD6, ANKRD66, ANKS1A, APOBEC2, APOM, ARFGEF3, ARG1, ARHGAP18, ARID1B, ARMC12, ARMC2, ARMC2-AS1, ARMH2,
ASCC3, ASF1A, ATAT1, ATF6B, ATG5, ATP6V0CP3, ATP6V1G2, ATP6V1G2-DDX39B, ATXN1, B3GALT4, B3GAT2, BACH2, BAG2, BAG6, BAK1, BCKDHB, BCLAF1, BEND3, BEND6, BICRAL, BLOC1S5, BLOC1S5-TXNDC5, BLTP3A, BMP5, BMP6,
BNIP5, BPHL, BRD2, BRD7P3, BRPF3, BTBD9, BTBD9-AS1, BTN1A1, BTN2A1, BTN2A2, BTN2A3P, BTN3A1, BTN3A2, BTN3A3, BTNL2, BYSL, C2, C2-AS1, C4A, C4B, C4B_2, C6orf118, C6orf120, C6orf132, C6orf136,
C6orf141, C6orf15, C6orf163, C6orf47, C6orf52, C6orf58, C6orf62, C6orf89, CAGE1, CAHM, CALHM4, CALHM5, CALHM6, CAP2, CAPN11, CARMIL1, CASC15, CASC6, CASP8AP2, CCDC162P, CCDC167, CCDC170, CCDC28A, CCDC28A-AS1, CCHCR1,
CCN2, CCN6, CCNC, CCND3, CCR6, CD109, CD164, CD2AP, CD83, CDC40, CDC50A, CDC5L, CDK19, CDKAL1, CDKN1A, CDSN, CDYL, CENPQ, CENPW, CEP162, CEP43, CEP57L1, CEP85L, CFAP206, CFB,
CGA, CGAS, CILK1, CITED2, CLDN20, CLIC1, CLIC5, CLPS, CLPSL1, CLPSL2, CLVS2, CMAHP, CMTR1, CNKSR3, CNPY3, CNPY3-GNMT, CNR1, COL10A1, COL11A2, COL12A1, COL19A1, COL21A1, COL9A1, COQ3, COX7A2,
CPNE5, CRIP3, CRISP1, CRISP2, CRISP3, CRYBG1, CSNK2B, CTAGE9, CUL7, CUL9, CUTA, CYB5R4, CYP21A1P, CYP21A2, CYP39A1, DAAM2, DACT2, DAXX, DCBLD1, DCDC2, DCPH1, DDAH2, DDO, DDR1, DDX39B,
DDX39B-AS1, DDX43, DEF6, DEFB110, DEFB112, DEFB113, DEFB114, DEFB133, DEK, DHX16, DINOL, DKFZp451B082, DLK2, DLL1, DNAH8, DNPH1, DOP1A, DPPA5, DRC5, DSE, DSP, DST, DTNBP1, DUSP22, DXO,
DYNLT1, DYNLT2, E2F3, ECHDC1, ECI2, ECT2L, EDN1, EEF1A1, EEF1E1, EEF1E1-BLOC1S5, EFHC1, EGFL8, EHMT2, ELOVL2, ELOVL2-AS1, ELOVL4, ELOVL5, ENPP1, ENPP3, ENPP4, ENPP5, EPB41L2, EPHA7, EPM2A, ERMARD,
ERVFRD-1, ESR1, ETV7, EXOC2, EYA4, EYS, EZR, EZR-AS1, F13A1, FABP7, FAM120B, FAM135A, FAM162B, FAM184A, FAM217A, FAM229B, FAM50B, FAM8A1, FANCE, FARS2, FAXC, FBXL4, FBXO30, FBXO5, FBXO9,
FGD2, FHL5, FIG4, FILIP1, FKBP5, FKBPL, FLOT1, FNDC1, FOXC1, FOXCUT, FOXF2, FOXO3, FOXP4, FOXP4-AS1, FOXQ1, FRK, FRMD1, FRS3, FUCA2, FUT9, FYN, GABBR1, GABRR1, GABRR2, GCLC,
GCM1, GCM2, GCNT2, GFOD1, GFRAL, GGNBP1, GINM1, GJA1, GJA10, GJB7, GLO1, GLP1R, GLYATL3, GMDS, GMDS-DT, GMNN, GMPR, GNL1, GNMT, GOPC, GPANK1, GPLD1, GPR31, GPR6, GPR63,
GPRC6A, GPSM3, GPX5, GPX6, GRIK2, GRM1, GRM4, GSTA1, GSTA2, GSTA3, GSTA4, GSTA5, GSTA7P, GSTM2P1, GTF2H4, GTF2H5, GTF3C6, GTPBP2, GUCA1A, GUCA1B, GUSBP2, GUSBP4, H1-1, H1-2, H1-3,
H1-4, H1-5, H1-6, H2AC1, H2AC11, H2AC12, H2AC13, H2AC14, H2AC15, H2AC16, H2AC17, H2AC2P, H2AC4, H2AC6, H2AC7, H2AC8, H2BC1, H2BC10, H2BC11, H2BC12, H2BC13, H2BC14, H2BC15, H2BC17, H2BC3,
H2BC4, H2BC5, H2BC6, H2BC7, H2BC8, H2BC9, H3C1, H3C10, H3C11, H3C12, H3C2, H3C3, H3C4, H3C6, H3C7, H3C8, H4C1, H4C11, H4C12, H4C13, H4C2, H4C3, H4C4, H4C5, H4C6,
H4C7, H4C8, H4C9, HACE1, HBS1L, HCG11, HCG14, HCG15, HCG17, HCG18, HCG20, HCG21, HCG22, HCG23, HCG24, HCG25, HCG26, HCG27, HCG4, HCG4B, HCG9, HCP5, HCP5B, HCRTR2, HDAC2,
HDAC2-AS2, HDDC2, HDGFL1, HEBP2, HECA, HEY2, HFE, HGC6.3, HINT3, HIVEP1, HIVEP2, HLA-A, HLA-B, HLA-C, HLA-DMA, HLA-DMB, HLA-DOA, HLA-DOB, HLA-DPA1, HLA-DPB1, HLA-DPB2, HLA-DQA1, HLA-DQA2, HLA-DQB1, HLA-DQB1-AS1,
HLA-DQB2, HLA-DRA, HLA-DRB1, HLA-DRB5, HLA-DRB6, HLA-E, HLA-F, HLA-F-AS1, HLA-G, HLA-H, HLA-J, HLA-L, HMGA1, HMGA1P7, HMGCLL1, HMGN3, HMGN3-AS1, HMGN4, HS3ST5, HSD17B8, HSF2, HSP90AB1, HSPA1A, HSPA1B, HSPA1L,
HTATSF1P2, HTR1B, HTR1E, HULC, HUS1B, HYMAI, IBTK, ID4, IER3, IFITM4P, IFNGR1, IGF2R, IL17A, IL17F, IL20RA, IL22RA2, ILRUN, IMPG1, IP6K3, IPCEF1, IRAK1BP1, IRF4, ITPR3, IYD, JARID2,
JARID2-AS1, KAAG1, KATNA1, KATNBL1P6, KCNK16, KCNK17, KCNK5, KCNQ5, KCNQ5-AS1, KCNQ5-IT1, KCTD20, KDM1B, KHDC1, KHDC1L, KHDC3L, KHDRBS2, KIAA0319, KIAA0408, KIAA1586, KIF13A, KIF25, KIF25-AS1, KIF6, KIFC1, KLC4,
KLHDC3, KLHL31, KLHL32, KPNA5, KU-MEL-3, L3MBTL3, LAMA2, LAMA4, LATS1, LCA5, LCAL1, LEMD2, LGSN, LHFPL5, LIN28B, LIN28B-AS1, LINC00222, LINC00240, LINC00242, LINC00243, LINC00326, LINC00336, LINC00472, LINC00473, LINC00518,
LINC00533, LINC00574, LINC00581, LINC00602, LINC00680, LINC00680-GUSBP4, LINC00951, LINC01010, LINC01011, LINC01012, LINC01013, LINC01015, LINC01016, LINC01108, LINC01149, LINC01276, LINC01277, LINC01312, LINC01512, LINC01526, LINC01556, LINC01558, LINC01564, LINC01590, LINC01600,
LINC01610, LINC01611, LINC01615, LINC01621, LINC01622, LINC01623, LINC01624, LINC01625, LINC01626, LINC02880, LINC02901, LINC03040, LINCMD1, LMBRD1, LOC100129518, LOC100129636, LOC100130357, LOC100130476, LOC100131047, LOC100131289, LOC100132735, LOC100270746, LOC100287632, LOC100289495, LOC100294145,
LOC100422737, LOC100505530, LOC100505635, LOC100506188, LOC100506207, LOC100506804, LOC100506885, LOC100507194, LOC100507406, LOC100507477, LOC100507506, LOC100507547, LOC100507557, LOC100996634, LOC101926898, LOC101926915, LOC101926934, LOC101926962, LOC101927020, LOC101927048, LOC101927082, LOC101927136, LOC101927189, LOC101927211, LOC101927314,
LOC101927365, LOC101927640, LOC101927686, LOC101927691, LOC101927730, LOC101927759, LOC101927919, LOC101927950, LOC101927972, LOC101928140, LOC101928191, LOC101928231, LOC101928253, LOC101928280, LOC101928304, LOC101928307, LOC101928429, LOC101928433, LOC101928461, LOC101928489, LOC101928491, LOC101928516, LOC101928519, LOC101928540, LOC101928661,
LOC101928663, LOC101928820, LOC101928911, LOC101928936, LOC101929006, LOC101929057, LOC101929122, LOC101929163, LOC101929188, LOC101929243, LOC101929297, LOC101929420, LOC101929460, LOC101929504, LOC101929523, LOC101929555, LOC101929705, LOC101929726, LOC101930010, LOC102723649, LOC102723831, LOC102723883, LOC102724053, LOC102724096, LOC102724152,
LOC102724357, LOC102724511, LOC103352541, LOC105374952, LOC105374960, LOC105374972, LOC105374988, LOC105375014, LOC105375075, LOC105377879, LOC105377924, LOC105377962, LOC105377967, LOC105377975, LOC105378047, LOC105378052, LOC105378068, LOC105378098, LOC105378123, LOC105378127, LOC105378137, LOC105378146, LOC108783645, LOC153910, LOC154449,
LOC285762, LOC285766, LOC285804, LOC285819, LOC285847, LOC401261, LOC401286, LOC441155, LOC441178, LOC554223, LOC643623, LOC645967, LOC729603, LOC730101, LPA, LPAL2, LRFN2, LRP11, LRRC1, LRRC73, LSM2, LST1, LTA, LTB, LTV1,
LUADT1, LY6G5B, LY6G5C, LY6G6C, LY6G6D, LY6G6E, LY6G6F, LY86, LY86-AS1, LYRM2, LYRM4, LYRM4-AS1, MAD2L1BP, MAK, MAN1A1, MANEA, MANEA-DT, MAP3K4, MAP3K5, MAP3K7, MAP7, MAPK13, MAPK14, MARCKS, MAS1,
MAS1L, MBOAT1, MCCD1, MCHR2, MCHR2-AS1, MCM3, MCM9, MCUR1, MDC1, MDC1-AS1, MDFI, MDGA1, MDN1, ME1, MEA1, MEAT6, MED20, MED23, MEI4, MEP1A, METTL24, MICA, MICAL1, MICB, MIR1202,
MIR1234, MIR1236, MIR1273C, MIR1275, MIR133B, MIR1913, MIR206, MIR2113, MIR219A1, MIR30A, MIR30C2, MIR3135B, MIR3143, MIR3144, MIR3145, MIR3163, MIR3662, MIR3668, MIR3691, MIR3692, MIR3918, MIR3925, MIR3934, MIR3939, MIR4282,
MIR4462, MIR4463, MIR4464, MIR4465, MIR4466, MIR4639, MIR4640, MIR4641, MIR4642, MIR4643, MIR4644, MIR4645, MIR4646, MIR4647, MIR5004, MIR548A1, MIR548A2, MIR548AI, MIR548AJ1, MIR548B, MIR548H3, MIR548H5, MIR548U, MIR5683, MIR5685,
MIR5689, MIR5689HG, MIR5690, MIR5695, MIR586, MIR587, MIR588, MIR6720, MIR6721, MIR6780B, MIR6832, MIR6833, MIR6834, MIR6835, MIR6873, MIR6891, MIR7111, MIR7159, MIR7161, MIR7641-2, MIR7853, MIR877, MLIP, MLIP-IT1, MLN,
MMS22L, MMUT, MOCS1, MOG, MOXD1, MPC1, MPIG6B, MRAP2, MROCKI, MRPL14, MRPL18, MRPL2, MRPS10, MRPS18A, MRPS18B, MRS2, MSH5, MSH5-SAPCD1, MTCH1, MTCL3, MTFR2, MTHFD1L, MTO1, MTRES1, MTRF1L,
MTRNR2L9, MUC21, MUC22, MUCL3, MYB, MYCT1, MYLIP, MYLK4, MYO6, NBAT1, NCOA7, NCOA7-AS1, NCR2, NCR3, NDUFAF4, NEDD9, NELFE, NEU1, NFKBIE, NFKBIL1, NFYA, NHEG1, NHLRC1, NHSL1, NHSL1-AS1,
NKAIN2, NKAPL, NMBR, NOL7, NOTCH4, NOX3, NQO2, NR2E1, NRM, NRN1, NRSN1, NT5DC1, NT5E, NUDT3, NUP153, NUP43, NUS1, OARD1, OGFRL1, OLIG3, OOEP, OPN5, OPRM1, OR10C1, OR11A1,
OR12D1, OR12D2, OR12D3, OR14J1, OR2A4, OR2B2, OR2B3, OR2B6, OR2H1, OR2H2, OR2J1, OR2J2, OR2J3, OR2W1, OR5V1, ORC3, OSTCP1, OSTM1, OSTM1-AS1, PACRG, PACRG-AS1, PACRG-AS2, PACRG-AS3, PACSIN1, PAK1IP1,
PANDAR, PAQR8, PBOV1, PBX2, PCMT1, PDCD2, PDE10A, PDE7B, PDSS2, PERP, PEX3, PEX39, PEX6, PEX7, PFDN6, PGBD1, PGC, PGK2, PGM3, PHACTR1, PHACTR2, PHACTR2-AS1, PHF1, PHF10, PHF3,
PHIP, PI16, PIM1, PIP5K1P1, PKHD1, PKIB, PLA2G7, PLAGL1, PLEKHG1, PLG, PLN, PM20D2, PNISR, PNLDC1, PNPLA1, PNRC1, POLH, POLR1C, POLR1H, POLR1HASP, POM121L2, POPDC1, POPDC1-AS1, POPDC3, POU3F2,
POU5F1, PPARD, PPIL1, PPIL4, PPIL6, PPP1R10, PPP1R11, PPP1R14C, PPP1R18, PPP1R3G, PPP2R5D, PPT2, PPT2-EGFL8, PRDM1, PRDM13, PREP, PRICKLE4, PRIM2, PRKN, PRL, PRP4K, PRPH2, PRR18, PRR3, PRRC2A,
PRRT1, PRSS16, PRSS35, PSMB1, PSMB8, PSMB8-AS1, PSMB9, PSMG4, PSORS1C1, PSORS1C2, PSORS1C3, PTCHD4, PTCRA, PTK7, PTP4A1, PTPRK, PXDC1, PXT1, QKI, QRSL1, RAB23, RAB32, RAB44, RAET1E, RAET1E-AS1,
RAET1G, RAET1K, RAET1L, RANBP9, RARS2, RBM24, RCAN2, REPS1, REV3L, RFPL4B, RFX6, RGL2, RGS17, RHAG, RIMS1, RING1, RIOK1, RIPK1, RIPOR2, RIPPLY2, RMND1, RNASET2, RNF144B, RNF146, RNF182,
RNF217, RNF217-AS1, RNF39, RNF5, RNF5P1, RNF8, RNGTT, RNY4, ROS1, RPF2, RPL10A, RPL7L1, RPP21, RPP40, RPS10, RPS10-NUDT3, RPS12, RPS16P5, RPS18, RPS18P9, RPS6KA2, RPS6KA2-AS1, RPS6KA2-IT1, RRAGD, RREB1,
RRP36, RSPH3, RSPH4A, RSPH9, RSPO3, RTN4IP1, RUNX2, RWDD1, RWDD2A, RXRB, SACK1B, SAMD3, SAMD5, SAPCD1, SAPCD1-AS1, SASH1, SAYSD1, SCAF8, SCAND3, SCARNA27, SCGN, SCML4, SCUBE3, SDHAF4, SEC63,
SENP6, SEPTIN14P6, SERAC1, SERINC1, SERPINB1, SERPINB6, SERPINB9, SERPINB9P1, SESN1, SF3B5, SFT2D1, SFTA2, SGK1, SH3BGRL2, SHPRH, SIM1, SIRT5, SKIC2, SLC16A10, SLC17A1, SLC17A2, SLC17A3, SLC17A4, SLC17A5, SLC18B1,
SLC22A1, SLC22A16, SLC22A2, SLC22A23, SLC22A3, SLC22A7, SLC25A27, SLC25A51P1, SLC26A8, SLC29A1, SLC2A12, SLC35A1, SLC35B2, SLC35B3, SLC35D3, SLC35F1, SLC39A7, SLC44A4, SLC60A2, SMAP1, SMIM13, SMIM29, SMIM8, SMLR1, SMOC2,
SMPD2, SMPDL3A, SNAP91, SNHG32, SNHG5, SNORA116, SNORA20, SNORA29, SNORA33, SNORA38, SNORA40C, SNORA98, SNORD100, SNORD101, SNORD117, SNORD141A, SNORD141B, SNORD156, SNORD166, SNORD28B, SNORD32B, SNORD48, SNORD50A, SNORD50B, SNORD52,
SNORD84, SNRNP48, SNRPC, SNX14, SNX3, SNX9, SOBP, SOD2, SOX4, SPACA1, SPATS1, SPDEF, SRF, SRPK1, SRSF12, SRSF3, SSR1, STK38, STMND1, STX11, STX7, STXBP5, STXBP5-AS1, SUMO4, SUPT3H,
SYCP2L, SYNCRIP, SYNE1, SYNE1-AS1, SYNGAP1, SYNJ2, SYNJ2-IT1, SYTL3, TAAR1, TAAR2, TAAR3P, TAAR5, TAAR6, TAAR8, TAAR9, TAB2, TAF11, TAF8, TAGAP, TAP1, TAP2, TAPBP, TARID, TBC1D22B, TBC1D32,
TBC1D7, TBC1D7-LOC100130357, TBCC, TBP, TBPL1, TBX18, TBX18-AS1, TBXT, TCF19, TCF21, TCP1, TCP10L2, TCP10L3, TCP11, TDP2, TDRD6, TDRG1, TEAD3, TENT5A, TEX56P, TFAP2A, TFAP2A-AS1, TFAP2A-AS2, TFAP2B, TFAP2D,
TFB1M, TFEB, THBS2, THEMIS, TIAM2, TINAG, TJAP1, TMEM14A, TMEM14B, TMEM14C, TMEM151B, TMEM170B, TMEM181, TMEM200A, TMEM217, TMEM242, TMEM244, TMEM63B, TNF, TNFAIP3, TNFRSF21, TNXA, TNXB, TOB2P1, TOMM6,
TPBG, TPD52L1, TPI1P3, TPMT, TRAF3IP2, TRAF3IP2-AS1, TRAM2, TRAM2-AS1, TRAPPC3L, TRDN, TRDN-AS1, TREM1, TREM2, TREML1, TREML2, TREML3P, TREML4, TREML5P, TRERF1, TRIM10, TRIM15, TRIM26, TRIM27, TRIM31, TRIM31-AS1,
TRIM38, TRIM39, TRIM39-RPP21, TRIM40, TRMT11, TSBP1, TSG1, TSPO2, TSPYL1, TSPYL4, TSTD3P, TTBK1, TTK, TTLL2, TUBB, TUBB2A, TUBB2B, TUBE1, TULP1, TULP4, TXLNB, TXNDC5, UBD, UBE2J1, UBE3D,
UBR2, UFL1, ULBP1, ULBP2, ULBP3, UNC5CL, UNC93A, UQCC2, USP45, USP49, UST, UST-AS1, UTRN, VARS1, VARS2, VEGFA, VGLL2, VIP, VN1R10P, VNN1, VNN2, VNN3P, VPS52, VTA1, VWA7,
WASF1, WDR27, WDR46, WHR1, WRNIP1, WTAP, XPO5, YIPF3, ZBTB12, ZBTB2, ZBTB22, ZBTB24, ZBTB9, ZC2HC1B, ZC3H12D, ZDHHC14, ZFAND3, ZFP57, ZKSCAN3, ZKSCAN4, ZKSCAN8, ZKSCAN8P1, ZNF165, ZNF184, ZNF204P,
ZNF292, ZNF311, ZNF318, ZNF322, ZNF391, ZNF451, ZNF76, ZSCAN12, ZSCAN12P1, ZSCAN16, ZSCAN16-AS1, ZSCAN23, ZSCAN26, ZSCAN31, ZSCAN9, ZUP1

Set: chr6
